# nek11

Organism: Homo sapiens
Source: Harmonizome dataset GeneRIF Biological Term Annotations
Set type: biological term
Association: gene-biological term associations from literature-supported statements describing functions of genes
Measurement: association by literature curation

NIMA-related kinase 11. This gene encodes a member of the never in mitosis gene A family of kinases. The encoded protein localizes to the nucleoli, and may function with NEK2A in the S-phase checkpoint. The encoded protein appears to play roles in DNA replication and response to genotoxic stress. Alternatively spliced transcript variants have been described.[provided by RefSeq, Mar 2009] (NCBI Entrez Gene Database, 79858)

Genes (4):
CHEK1, NEK2, NEK11, CDC25A
